Organism: Homo sapiens
Source: Harmonizome dataset COMPARTMENTS Text-mining Protein Localization Evidence Scores
Set type: cellular component
Association: protein-cellular component associations from automated text-mining of biomedical literature
Measurement: association by text-mining

Genes (52):
PBRM1, BANF1, BRD7, ARID2, ACTL6A, ARID1B, ARID1A, SMARCA4, PHF10, SS18L1, THBS4, BCL7C, DPF3, BRD9, BCL7A, SMARCA2, CHD7, DPF1, SMARCE1, PHF8, DPF2, SMARCC1, S100A13, MAML1, VRK1,
SSX1, BRD3, CRABP1, SMARCC2, ADAMTS1, SS18, SIK1, SMARCA1, TFF1, RBP2, CRABP2, RPS6KA5, HAND2, TWIST1, ASPH, RAD18, KDM1A, SMARCB1, H3-7, H3-3B, H3-3A, BRCA1, H2AC20, H2AC18, H2AC19,
BMI1, PRC1

Set: pbaf complex
A SWI/SNF-type complex that contains the ATPase product of the mammalian BAF180 gene. (Gene Ontology, GO_0070604)
